Organism: Rattus norvegicus
Source: miEAA, miRWalk GO mature

microRNAs (4):
rno-miR-182, rno-miR-96-5p, rno-let-7a-5p, rno-miR-18a-5p

microRNA set: GO0043473 pigmentation
